Organism: Homo sapiens
Source: Enrichr library Rummagene signatures
Set type: gene sets mined from supplementary tables of open-access papers
Resource: https://rummagene.com/

Labelled down (32):
AREG, B3GNT7, BBC3, BCOR, CARD10, CCNF, CSRNP1, CXCL5, CXCL6, CYP1B1, FN1, GBE1, GPAT3, IFFO2, IPMK, KIZ, KLHL17, KLHL21, LHFPL6, LTB, MYD88, NFATC4, NFKBIZ, PLCG1, PSTK,
PTPDC1, RND2, SERPINB7, SORCS2, TTI2, WNT7B, XRCC3

Gene list: PMC9307778-41467 2022 31919 MOESM8 ESM.xlsx-CRISPRI SCREEN FDR0 1 SE Down-Unnamed 5
Study: PMC9307778
